# beta-catenin destruction complex

Organism: Drosophila melanogaster
Source: Gene Ontology annotations
Aspect: cellular component
Evidence codes: IBA biological aspect of ancestor; IDA direct assay; IGI genetic interaction; IMP mutant phenotype; ISS sequence or structural similarity; NAS non-traceable author statement

A cytoplasmic protein complex containing glycogen synthase kinase-3-beta (GSK-3-beta), the adenomatous polyposis coli protein (APC), and the scaffolding protein axin, among others; phosphorylates beta-catenin, targets it for degradation by the proteasome.

Genes annotated directly (5):
- Apc (APC-like): part of, IGI with Apc2 PMID:22174073; NAS PMID:24931405; IBA
- CkIalpha (Casein kinase Ialpha): part of, NAS PMID:24931405; ISS
- Axn (Axin): part of, IDA PMID:22645652; NAS PMID:24931405; IDA PMID:31189665; IBA
- Apc2 (Adenomatous polyposis coli 2): part of, IGI with Apc PMID:22174073; IDA PMID:22645652; NAS PMID:24931405; IMP PMID:26446838; 3 more
- sgg (shaggy): part of, NAS PMID:24931405; IDA PMID:31189665

Identifier: GO:0030877
Synonyms: APC-Axin-1-beta-catenin complex; Axin-APC-beta-catenin-GSK3B complex; BDC; beta-catenin degradation complex
Parent terms: is a intracellular protein-containing complex; is a catalytic complex
